Organism: Homo sapiens
Source: miEAA, GO Annotations indirect mature

microRNAs (3):
- hsa-miR-16-5p
- hsa-miR-26b-5p
- hsa-miR-335-5p

microRNA set: endomitotic cell cycle (GO:0007113)
